activation of MAPKK activity (GO:0000186)
Caenorhabditis elegans, WormEnrichr library Coexpression Predicted GO Biological Process 2018

Set type: genes predicted for the term from their co-expression with genes already linked to it

Genes (200):
dyc-1, pde-4, pde-3, unc-9, slo-1, lin-59, ptp-3, egl-10, egl-8, sma-9, tln-1, rimb-1, ubc-17, sup-37, ccb-1, mgl-3, unc-79, rpm-1, pry-1, unc-41, sax-3, che-3, C24A8.6, tbc-8, hlh-30,
unc-68, kpc-1, let-526, twk-39, pek-1, lgc-56, pkc-1, zoo-1, unc-31, egl-4, amt-3, bug-1, zfp-1, egl-30, gpcp-1, pde-6, unc-103, atg-2, nlg-1, cdh-3, cfi-1, ser-3, jnk-1, lrch-1, lin-17,
jac-1, cbp-1, marc-5, unc-18, ten-1, zag-1, ptl-1, mml-1, syg-1, afd-1, unc-70, frm-3, nca-2, unc-13, mgl-2, egl-27, shn-1, wnk-1, plx-1, hda-4, F10E7.9, vhp-1, apa-2, hlb-1, atgp-1,
madd-2, unc-2, magi-1, mapk-15, aex-3, daf-5, ssl-1, exc-7, hif-1, kin-1, sup-26, pde-1, cam-1, ida-1, gpa-7, plx-2, ajm-1, unc-77, ddr-1, sax-7, qui-1, camt-1, myrf-2, sdc-3, unc-73,
unc-16, dep-1, dys-1, egl-2, unc-10, dyn-1, cpna-5, unc-53, spc-1, elks-1, unc-104, vps-50, ebax-1, dpy-22, syd-2, unc-80, cst-2, unc-49, rga-6, alg-1, mef-2, unc-34, lit-1, dgk-1, sma-1,
trp-2, jph-1, hmr-1, unc-14, daf-3, grk-2, sec-16A.2, gap-1, unc-44, ptrn-1, gar-2, daf-1, mtm-3, gpb-1, cca-1, daf-4, mnk-1, ceh-14, unc-7, egl-19, lrk-1, vab-10, tub-2, vab-1, tmc-1,
ckk-1, toca-1, nhr-3, abts-3, unc-36, lin-14, plc-1, set-16, tax-6, daf-19, syg-2, tpa-1, clip-1, trk-1, frm-1, daf-8, unc-40, zfh-2, unc-33, lad-2, cgef-1, gbb-1, rbc-1, unc-26, ckr-2,
unc-51, lrp-2, grdn-1, daf-2, pac-1, tom-1, rbf-1, mca-3, mdt-15, par-1, aat-3, olrn-1, lin-2, sea-2, syd-1, gck-4, che-12, crb-1, sid-3, cls-3, cdh-4, tol-1, dop-5, snx-27, ldb-1
